# tRNA threonylcarbamoyladenosine dehydratase activity

Organism: Pseudomonas aeruginosa PAO1
Source: Gene Ontology annotations
Aspect: molecular function
Evidence codes: IBA biological aspect of ancestor

Catalysis of the ATP-dependent dehydration of t6A to form cyclic t6A.

Genes annotated directly (1):
- PA1164 (hypothetical protein): enables, IBA

Identifier: GO:0061503
Parent terms: is a hydro-lyase activity; is a catalytic activity, acting on a tRNA
